Disease: Lattice corneal dystrophy type I
Species: Homo sapiens
Database: Orphanet rare diseases and associated genes
Description: Type I lattice corneal dystrophy (LCDI) is a frequent form of stromal corneal dystrophy characterized by a network of delicate interdigitating branching filamentous opacities within the cornea with progressive visual impairment and no systemic manifestations.
Identifier: ORPHA:98964
Parent terms: is a Stromal corneal dystrophy

Associated genes (1):
- TGFBI (transforming growth factor beta induced): disease-causing germline mutation(s), PMID:12770961
